SLFN5
Homo sapiens, miEAA, NPInter mature

microRNAs (20):
- hsa-miR-1200
- hsa-miR-130a-3p
- hsa-miR-148a-3p
- hsa-miR-1976
- hsa-miR-2276-3p
- hsa-miR-23a-3p
- hsa-miR-23b-3p
- hsa-miR-3187-3p
- hsa-miR-346
- hsa-miR-4268
- hsa-miR-4282
- hsa-miR-485-3p
- hsa-miR-498-5p
- hsa-miR-517-5p
- hsa-miR-517c-3p
- hsa-miR-544a
- hsa-miR-639
- hsa-miR-670-3p
- hsa-miR-767-3p
- hsa-miR-888-3p
